# mmu-miR-193a-5p

Organism: Mus musculus
Source: DIANA-TarBase v9

Targets supported by HITS-CLIP (6):
- Pdik1l (PDLIM1 interacting kinase 1 like)
- Fxyd5 (FXYD domain-containing ion transport regulator 5)
- Top2a (topoisomerase (DNA) II alpha)
- Dtymk (deoxythymidylate kinase)
- Il6st (interleukin 6 signal transducer)
- Sf3b3 (splicing factor 3b, subunit 3)
